Organism: Homo sapiens
Source: Enrichr library ARCHS4 TFs Coexp
Set type: genes whose expression correlates most with the named gene across public RNA-seq samples
Resource: http://amp.pharm.mssm.edu/archs4

Genes (299):
AC004453.8, AC007283.4, AC009963.5, AC080125.1, ACAT2, ACTG1P1, ACTL6A, ACTR6, ADH5, AEBP2, ANP32E, AQR, ARF6, ATG14, ATP5ME, AZIN1, BAG4, BANF1P1, BARD1, BCAT1, BIRC5, BNIP3P17, BOLA1, BTF3L4, BZW1,
C18orf54, C5orf22, C6orf62, CACUL1, CBR4, CBX5, CCDC138, CCNB1, CCNB2, CCNC, CCNG1, CCT2, CCT6A, CCT8, CDC123, CDK7, CEBPZ, CENPE, CHD7, CIAPIN1, CIART, COA1, COPS2, COPS3, CPSF3,
CRIPTO, CSE1L, CSNK1G3, CUL2, CWC22, CXADR, DACH2, DCAF13, DCP2, DCPH1, DCUN1D1, DDX5, DEPDC1B, DLGAP5, DLX1, DNAAF2, DNAJA1, DNAJA2, DNTTIP2, DPPA2, DPPA3, DPPA3P2, DRG1, EEF1E1, EGLN3P1,
EIF1B, EIF4E, EIF4EP2, ENAH, ENTPD3, EPB41L5, EXOSC9, EYA3, FASTKD2, FBXW4P1, FDFT1, GDAP2, GDI2, GEN1, GMNN, GNAI3, GPBP1, GSKIP, GTF2F2, H1-1, H2AZ1, HACD3, HAT1, HAUS8, HDAC2,
HELLS, HNRNPC, HSP90AB1, HSPE1-MOB4, IDH1, IGHV1OR15-1, ILF2, INTS13, JKAMP, KIF20B, KIF23, KLHL7, KNSTRN, KPNA2, KPNA6, L1TD1, LDHB, LHX8, LRRC40, LRRTM3, LSM12, MAD2L1, MAK16, MAPK1IP1L, MAPRE1,
MBIP, MDH1, MED20, MED21, MED27, MED6, MFAP1, MLLT11, MMADHC, MORF4L1, MOSPD1, MRE11, MRPL3, MRPL39, MRPL42, MRPL47, MRPL50, MSH2, MTCYBP14, NAA11, NAE1, NCBP2, NEDD1, NIP7, NPM1,
NR6A1, NRBF2, NUDCD1, NUDT15, NUP50, NUP54, ORC3, ORC5, OSBPL9, OSER1, OXNAD1, PAFAH1B2, PAICS, PAK1IP1, PARPBP, PCGF6, PCNP, PGBD3, PGM3, PHF3, PIGK, PLRG1, PNRC2, POLB, POLR3C,
PPAT, PPIL4, PRDX3, PRELID1P3, PRPF40A, PSAT1, PSMA2, PSMA3, PSMB5, PSMB6, PSMD11, PSMD12, PSMD14, PSPHP1, PTGES3, PUDP, QRICH1, RAB8B, RAE1, RAN, RARS1, RBBP4, RBBP4P1, RBM46, RCHY1,
RNF34, RO60, RP11-240B13.2, RP11-294C11.4, RP11-433O3.1, RP11-468O2.1, RP11-476B13.2, RP11-611O2.3, RP11-77G22.2, RP11-807C20.2, RPL36AP51, RPP30, RSPRY1, SAAL1, SALL4, SBNO1, SDCBP, SELENOT, SFTA3, SGO2, SIAH1, SINHCAF, SKA3, SKIL, SKP1,
SLC39A10, SLC71A1, SMARCA5, SMC3, SMU1, SNRPN, SRP9, SRSF10, SRSF3, SRSF6, SRSF7, SSXP10, SUMO1, SUMO2, SUPT16H, SUV39H2, TAF12, TAF9, TBL1XR1, TBPL1, TCP1, TDP1, TERF1, TET1, TGIF1,
THRAP3, TIGAR, TMX1, TP53BP1, TPI1, TPM3P2, TPM3P4, TRAF6, TRMT10C, TSG101, TXNL1, UBE2N, UBLCP1, UGP2, USH2A, USP37, USP44, USP45, UTP11, VBP1, VSIG10, WDR3, WDR43, WDR75, WSCD2,
XRCC5, XRN2, YEATS4, YWHAZ, ZBTB43, ZFP42, ZNF121, ZNF195, ZNF253, ZNF254, ZNF271P, ZNF286A, ZNF486, ZNF518B, ZNF597, ZNF649, ZNF708, ZNF732, ZNF738, ZNF813, ZNF92, ZNF93, ZSWIM3, ZUP1

Gene set: ZNF143 human tf ARCHS4 coexpression
